positive regulation of interferon-gamma secretion
Homo sapiens, miEAA, miRPathDB GO Biological process mature

microRNAs (2):
- hsa-miR-125b-5p
- hsa-miR-29a-3p
